abnormal blood volume
Mus musculus (genes given as human orthologs), Harmonizome dataset MPO Gene-Phenotype Associations

any anomaly in the amount of space occupied by the blood in the vessels (Mammalian Phenotype Ontology, MP_0001599)

Link: http://www.informatics.jax.org/searches/Phat.cgi?id=MP:0001599
Set type: phenotype
Association: gene-phenotype associations from phenotyping studies of knockout mice
Measurement: association by various assays depending on phenotype

Genes (8):
AGTRAP AIP BLM KLF3 NPR3 NR3C2 SCNN1B TGFB1
